PMC10571577__F1
Homo sapiens, Harmonizome dataset PFOCR Pathway Figure Associations 2024

HGF/c-MET signaling pathway (Pathway Figure Optical Character Recognition, )

Study: PMC10571577
Link: https://pfocr.wikipathways.org/figures/PMC10571577__F1.html
Set type: pathway
Association: protein-pathway associations extracted from figures in published literature
Measurement: association by literature curation

Genes (10):
ROR1, GAB1, MTOR, CD44, STAT3, CTNNB1, EGFR, HGF, MST1R, GRB2
